neoplasm of the thyroid gland
Homo sapiens, Harmonizome dataset HPO Gene-Disease Associations

A tumor (abnormal growth of tissue) of the thyroid gland. (Human Phenotype Ontology, HP_0100031)

Link: http://compbio.charite.de/hpoweb/showterm?id=HP:0100031
Set type: phenotype
Association: gene-phenotype associations by mapping disease genes to disease phenotypes
Measurement: association by data aggregation

Genes (39):
AKT1, APC, CCDC6, CDC73, DICER1, ECE1, EDN3, EDNRB, FLCN, FOXI1, GDNF, GNAS, GOLGA5, JAG1, KCNJ10, KLLN, L1CAM, MINPP1, MLH1, MSH2, MSH6, NCOA4, NRAS, NRTN, NTRK1,
PCM1, PIK3CA, PMS2, PRKAR1A, PTEN, RET, SDHB, SDHC, SDHD, SLC26A4, TG, TRIM24, TRIM33, WRN
